Gene list: CBC692 (GTPBP3)
Species: Homo sapiens
Database: Harmonizome dataset NURSA Protein Complexes
Set type: protein complex
Association: protein-protein complex associations by identification of protein in complex recovered using IP-MS
Measurement: protein complex by immuno-precipitation followed by mass spectrometry

Genes (156):
ACTG1, ACTG2, ACTR5, ADSL, API5, ATR, CCDC59, CCNB1, CCT2, CCT3, CCT7, CCT8, CDKL5, CHD8, CKAP5, CLASP1, CNOT1, CNOT9, COPZ1, CSNK2A1, CSNK2B, DCD, DCTPP1, DDIT4, DDX17,
DDX19A, DDX21, DDX39A, DDX3Y, DDX47, DDX5, DDX52, DDX56, DIDO1, DKC1, DMAP1, DNAJA1, DNM2, DSP, DST, EEF1A1, EEF1A2, EIF4A2, EIF4A3, EIF4G1, ELOA, ELOB, ELOC, EPHX2, FAT1,
GAPVD1, GCN1, GON4L, GTF2I, H2BC10, HAPSTR1, HDAC1, HEATR1, HELLS, HNRNPK, HNRNPM, HSP90AB1, HSPA1B, HSPA2, HSPA5, HSPA6, HSPA8, HSPB1, IQGAP1, KHDRBS1, KIF23, KPNA1, KPNA2, KPNA6, KPNB1,
LMNA, LMNB2, MATR3, MDC1, MKI67, MOB1A, MSH6, NANS, NELFB, NOLC1, NOP56, NOP58, NOSTRIN, NPM1, NPM3, NUMA1, NUP153, PACS1, PCBP1, PCBP2, PCBP3, PFKL, PFKM, PFKP, POLDIP3,
POLR1A, POLR1C, POLR1E, POLR1G, POLR2H, PPP1CB, PPP1R10, PRDX4, PRDX6, PTBP1, PUF60, RACGAP1, RANGAP1, RAVER1, RBBP7, RBM39, RBMX, RFC1, RFC2, RFC3, RFC4, RIF1, RPL19, RPLP0, RPRD2,
RUVBL2, SCAF8, SEPTIN2, SLC16A1, SMARCA4, SMARCC2, SMC1A, SMC4, SMCHD1, TAF6, TBXAS1, TCOF1, TOP1, TOP2A, TOP2B, TTN, TUBA1C, TUBA3E, TUBB, TUBB2A, TUBB4B, TUBB6, TUBB7P, U2AF1, UBA52,
VRTN, WDR3, WDR37, YBX1, YWHAE, ZFYVE28
